Organism: Rattus norvegicus
Source: Rat Genome Database Pathway Ontology annotations
Evidence codes: ISO sequence orthology

Genes annotated directly: ISO from SMPDB (20):
- F9 (coagulation factor IX)
- F2 (coagulation factor II, thrombin)
- Col1a1 (collagen type I alpha 1 chain)
- Plat (plasminogen activator, tissue type)
- F11 (coagulation factor XI)
- F10 (coagulation factor X)
- F13a1 (coagulation factor XIII A1 chain)
- F12 (coagulation factor XII)
- F3 (coagulation factor III, tissue factor)
- F5 (coagulation factor V)
- Fga (fibrinogen alpha chain)
- Ggcx (gamma-glutamyl carboxylase)
- F7 (coagulation factor VII)
- Fgg (fibrinogen gamma chain)
- Klkb1 (kallikrein B1)
- F8 (coagulation factor VIII)
- Plg (plasminogen)
- F13b (coagulation factor XIII B chain)
- Vkorc1 (vitamin K epoxide reductase complex, subunit 1)
- Fgb (fibrinogen beta chain)

Pathway: alteplase pharmacodynamics pathway
The pathway of alteplase-target interaction and of the biochemical or physiological responses to drug. Alteplase is one of several recombinant tissue plasminogen activators. Alteplase is used for treatment of myocardial infarction and ischemic stroke, among others. Genetic variations can cause differences in the response of the organism to the drug.
Identifier: PW:0001637
Parent terms: is a alteplase drug pathway
